Phenotype: alkaline pH resistance: increased
Species: Saccharomyces cerevisiae S288C
Database: Saccharomyces Genome Database phenotype annotations
Description: The level of resistance to alkaline pH.
Child terms with annotated genes: alkaline pH resistance: increased (potassium hydroxide) (2)

Genes whose perturbation gives this phenotype (7):
- FET4 (Fet4p): overexpression, classical genetics, pH 7.7 PMID:14993228; overexpression, large-scale survey, pH 7.6 - 7.8 PMID:14993228
- TOR1 (phosphatidylinositol kinase-related protein kinase TOR1): null, classical genetics, growth is increased relative to wt at both pH 8.0 and pH 8.5 PMID:38415789
- MIG1 (transcription factor MIG1): null, classical genetics PMID:29876685
- SLA1 (cytoskeletal protein-binding protein SLA1): reduction of function, systematic mutation set, pH 8.5 PMID:34663920
- LHP1 (tRNA maturation protein LHP1): reduction of function, systematic mutation set, pH 8.5 PMID:34663920
- YPK1 (serine/threonine protein kinase YPK1): reduction of function, systematic mutation set, pH (8.5) PMID:34663920
- CTR1 (high-affinity Cu transporter CTR1): overexpression, classical genetics, pH 7.7 PMID:14993228; overexpression, large-scale survey, pH 7.6 - 7.8 PMID:14993228

Further genes annotated to more specific terms (2):
PHO3, BGL2
